Organism: Homo sapiens
Source: ChEA3 tissue library, circulatory
Content: genes co-expressed with the factor in samples of this tissue

Co-expressed genes (300):
ZFP62, FNIP1, ZCCHC7, ZNF717, CHRNG, KCNRG, DYNLT2, ALOX12P2, NPM1P26, RBM45, ZNF426, ARHGAP32, BAG4, MGA, RP11-113D6.10, FNBP1P1, ANKRD18EP, PAX1, ZNF329, ARK2N, CTD-2372A4.1, MFSD1P1, ZNF518B, RP11-777F6.3, RP3-399J4.4,
KLHDC1, GRIP1, INTS2, SLC47A2, RP3-468K18.6, GABRB2, RP11-694O4.1, NUCLEOLINP1, AC005752.10, SLC22A2, OR7E59P, FRG2B, YY1P1, RNFT1P2, SNTG2, ANKRD30BP2, RP11-11M20.2, CALM2P2, SIKE1, LIN28A, METTL15, PIGFP1, CTD-2501B8.1, SLC7A10, MTND5P21,
RP11-574M7.2, RSPH14, RP11-207F8.1, OR7E126P, PPATP1, RP11-290P14.2, PPP1R14D, RPL7AP64, HSFY1, HMGN1P35, GDI2P1, RP11-334A14.2, CTD-2651B20.4, CALN1, GVQW1, KDM6A, CCDC162P, ALPP, RTP1, TPT1P2, RP11-146F11.2, VIM2P, RD3, GRIA4, XPOTP1,
CTD-2349B8.1, ACTL11P, SLC30A8, AGTPBP1, SIGLEC11, RP11-64C12.3, DGKE, NCCRP1, OR13I1P, ABCC13, SLC22A11, RAET1K, RPL5P6, TNFRSF17, ZSCAN29, CNOT10, CTD-2299E8.1, PBOV1, PRTG, NEK10, LIX1, LRRIQ3, TOR1AIP2, SAXO6, PIGN,
GARIN2, GOLGA6L1, GOLGA6L7, PMCHL2, DCUN1D4, KIAA1210, ADAM5, YWHAEP5, ZNF487, RP11-123C21.2, SIAH3, MTERF2, PIPOX, NLRP11, UGT2B11, LURAP1, BSPRY, SUDS3, ZNF391, ZFP30, ZNF525, ZFX, PEX5L, PRORY, KLHL12,
ATF4P4, PPP6R3, FAM182B, TPI1P1, MYADML, HMGN1P10, INPP5B, GALNT13, PELI2, SALL3, ATL3, PMCHL1, ZNF780A, HSPB1P1, USP25, RAET1E, RP11-113C12.2, SNRNP48, PSMD10P2, MORC3, ZFP90, ERCC6L2, ATP7A, PANK2, RNF223,
SCUBE2, RPL12P1, FOXL2NB, CTD-2245F17.3, ZNG1F, C9orf153, SPATA21, SP3, TMPRSS11B, CNGB1, ZNF485, CNOT2, SYT17, ZC2HC1C, RP11-329N22.2, ZNF555, DENND4C, ZZZ3, AC093698.1, POMK, BMS1P8, ZNF606, ZNF134, CYP4F3, EIF2S3,
LA16C-3G11.7, TTC21A, SPATA7, METTL8, RP11-177B4.1, NIM1K, SLC4A7, RP11-809N15.3, INTS8, LMBR1, SMAD4, SRPK3, CRX, AC074141.3, GTPBP10, CCDC38, ZNF148, AC105339.1, CAMKMT, FAM3B, AMER2, HNRNPCP1, MRPS31P5, SLC35F5, SLC25A51,
RP11-835E18.4, ZNF33B, CHD6, BNIPL, ZNF813, ZFAND4, ANGEL2, PTGR3, MED17, ZNF234, SENP2, SCN2B, ZNF510, TBC1D12, VHL, FBXW7, FMO1, RPL9P18, PALS2, DPP8, DR1, MRO, NEK4, ZNF252P, EIF2S3B,
ZNF322, LRRC37A, MRLN, TASOR, CH17-60O17.11, IGHVII-44-2D, TLR6, CBFB, RPE, NYAP2, PIK3CA, FBXO24, CHIC1, CRNKL1, C16orf89, HCFC2, SAR1B, RHOT1, FOXN2, RP11-52B19.10, DCAF16, APPBP2, DYRK1A, EPS15, RC3H1,
DPY19L4, MBTD1, RADIL, ZNF286A, VENTXP4, REST, KRABD2, RP11-717K11.2, KCNJ11, TTC17, CCNT1, SLC30A7, ZNF28, RP11-362F19.2, KATNAL2, LIN54, ZNF169, CEP295, PEX1, RLIM, PPP4R1L, MLANA, KIAA1143, RPL5P23, AC015688.3,
AC005281.1, ZBTB6, ARB2A, APPL1, GTF2IRD2P1, H4C15, MAN1A2, ATP5F1A, ZNF639, ASB7, PPP4R2, BCKDHB, LIN7C, PIK3C3, SLC49A4, ZBED6, CPLX4, ATF2, ABRAXAS1, POLI, ZMYM4, RLF, MACO1, RPL7P41, TMEM184C

Transcription factor: ZNF227 (zinc finger protein 227)
